Organism: Mus musculus
Source: miEAA, miRBase Seed family mature

microRNAs (1):
mmu-miR-5104

microRNA set: UGUGCUA
